Organism: Rattus norvegicus
Source: Rat Genome Database disease ontology annotations
Evidence codes: ISO sequence orthology

Genes annotated directly (5):
- Cat (catalase): ISO PMID:20372767
- Cd40 (CD40 molecule): ISO PMID:18050371
- Cd40lg (CD40 ligand): ISO PMID:18050371
- Ifng (interferon gamma): ISO PMID:3139020
- Ripk1 (receptor interacting serine/threonine kinase 1): ISO PMID:20368033

Further genes annotated to more specific terms (19):
- Ccr6 (C-C motif chemokine receptor 6)
- Tp53 (tumor protein p53)
- Flg (filaggrin)
- Mmp2 (matrix metallopeptidase 2)
- Il1a (interleukin 1 alpha)
- Il2 (interleukin 2)
- Ccr5 (C-C motif chemokine receptor 5)
- Mir19a (microRNA 19a)
- Tlr2 (toll-like receptor 2)
- Dnmt3b (DNA methyltransferase 3 beta)
- Mir155 (microRNA 155)
- Hephl1 (hephaestin-like 1)
- Dnmt1 (DNA methyltransferase 1)
- Ccl20 (C-C motif chemokine ligand 20)
- Bmp4 (bone morphogenetic protein 4)
- Tlr9 (toll-like receptor 9)
- Tlr4 (toll-like receptor 4)
- Cdkn1a (cyclin-dependent kinase inhibitor 1A)
- Il18 (interleukin 18)

Disease: lichen planus
A lichen disease that is located in skin, located in tongue or located in oral mucosa, which presents itself in the form of papules, lesions or rashes.
Identifier: DOID:9201
Synonyms: lichen ruber planus; lichen rubra planus
Parent terms: is a lichen disease
Child terms with annotated genes: Lichen Planus Follicularis (1); Oral Lichen Planus (18)
